# Dysglycemia

Organism: Homo sapiens
Source: DisGeNET, all sources
Class: Disease or Syndrome

Score below 0.1, mostly text-mined (31):
- GCG (glucagon)
- GPT (glutamic--pyruvic transaminase)
- INSR (insulin receptor)
- ADA (adenosine deaminase)
- ADM (adrenomedullin)
- AHSG (alpha 2-HS glycoprotein)
- ALDH2 (aldehyde dehydrogenase 2 family member)
- APOE (apolipoprotein E)
- CD36 (CD36 molecule (CD36 blood group))
- CRP (C-reactive protein)
- DPP4 (dipeptidyl peptidase 4)
- GCK (glucokinase)
- GCKR (glucokinase regulator)
- NR3C1 (nuclear receptor subfamily 3 group C member 1)
- IL6 (interleukin 6)
- INS (insulin)
- KCNJ1 (potassium inwardly rectifying channel subfamily J member 1)
- SERPINE1 (serpin family E member 1)
- PTH (parathyroid hormone)
- SDC4 (syndecan 4)
- SHBG (sex hormone binding globulin)
- UCP2 (uncoupling protein 2)
- RIPK2 (receptor interacting serine/threonine kinase 2)
- ADIPOQ (adiponectin, C1Q and collagen domain containing)
- GDF15 (growth differentiation factor 15)
- NOD1 (nucleotide binding oligomerization domain containing 1)
- ANGPTL3 (angiopoietin like 3)
- RETN (resistin)
- FBN3 (fibrillin 3)
- APOA5 (apolipoprotein A5)
- PCSK9 (proprotein convertase subtilisin/kexin type 9)

UMLS: C1960636
